Organism: Mus musculus
Source: MSigDB 2026.2.Mm, Mammalian Phenotype Ontology

Members (12):
Evx1, Gnl3, Prim1, Gm20517, Eomes, Ctcf, Atp2b1, Dctn6, Tead4, Rybp, Cdh1, Gmnn

Gene set: MP_ABSENT_TROPHECTODERM
absence of the outermost layer of cells in the blastodermic vesicle, which will develop into the trophoblast layer and then contact the endometrium and take part in establishing the embryo's means of nutrition
Exact source: MP:0012102
